Organism: Caenorhabditis elegans
Source: WormEnrichr library GO Biological Process AutoRIF
Set type: genes linked to the term through PubMed papers that mention both

Genes (21):
air-2, bub-1, cls-2, hal-3, hcp-3, hcp-4, him-10, klp-7, mdf-1, mdf-2, mei-1, mel-28, mix-1, npp-15, ran-1, san-1, sep-1, tac-1, tpxl-1, zen-4, zyg-9

Set: protein localization to kinetochore (GO:0034501)
